# regulation of MAPK cascade (GO:0043408)

Organism: Caenorhabditis elegans
Source: WormEnrichr library GO Biological Process AutoRIF Predicted zscore
Set type: genes predicted for the term from their co-expression with genes already linked to it

Genes (200):
nrx-1, pde-4, exc-7, nhr-88, rig-3, nlr-1, unc-18, saeg-1, che-3, gar-2, C29H12.6, gpcp-1, nhr-3, F33G12.6, cpna-5, kin-2, egl-10, dyc-1, Y47A7.2, nfki-1, unc-49, mig-39, frm-7, gpb-1, clip-1,
nep-11, sma-9, unc-104, unc-44, T12A7.2, tmc-1, F26F12.3, unc-53, egl-44, marc-5, K05F1.6, sup-37, DH11.5, bug-1, dep-1, jip-1, nep-26, ctbp-1, unc-7, unc-14, ptl-1, F43B10.1, cfi-1, dnbp-1, daf-5,
soc-2, klp-4, olrn-1, unc-70, hlh-30, vhp-1, aex-3, egl-2, unc-9, lin-14, cdka-1, unc-10, pde-1, kin-1, pdfr-1, trp-2, T23F2.2, spv-1, syg-1, Y43F8C.3, dgk-1, lec-3, F28C1.3, ZK287.1, trk-1,
mpz-1, aat-5, pqn-18, Y64G10A.7, atgp-1, sem-4, abts-3, jnk-1, B0198.3, rpy-1, lin-59, gar-3, vab-3, ptp-3, sad-1, ckk-1, unc-2, mfsd-6, R04E5.8, zag-1, miz-1, ilcr-1, jph-1, C02B10.3, C26D10.6,
T13H5.1, ldb-1, ZK265.7, klc-2, ptp-1, W03G11.4, egl-30, unc-73, gfrl-1, ccb-1, tax-6, gpa-7, ceh-18, unc-83, gid-2, inx-1, syd-1, madd-2, unc-16, frm-3, kin-29, W06H8.6, F21D12.3, fln-2, F54E4.3,
ckr-2, hda-4, C34F6.10, M02E1.1, jac-1, acy-1, tag-180, unc-82, bam-2, F28E10.1, C11E4.6, nlg-1, nhr-1, unc-64, unc-80, nep-21, unc-13, qui-1, apl-1, camt-1, unc-41, dyn-1, ida-1, nca-2, dlk-1,
rpm-1, fmil-1, dgk-5, pef-1, unc-103, W05H12.1, egl-19, lim-9, rhgf-1, wdfy-3, kcc-2, unc-43, rbf-1, unc-79, exc-5, mef-2, K09F5.6, shn-1, tom-1, F32B5.7, dmsr-1, F10E7.9, hif-1, pkc-1, plx-2,
gbb-1, twk-2, unc-36, lgc-39, cla-1, H10E21.5, che-12, Y54G2A.26, zfp-1, egl-8, tpa-1, pac-1, max-1, plc-1, rgs-6, slo-1, unc-1, pitp-1, sipa-1, lev-10, cest-19, K02A6.3, zfh-2, dop-5, T28D6.4
